Set: CCDC12
Species: Homo sapiens
Database: Enrichr library BioPlex 2017
Set type: proteins that physically interact with the named protein or belong to its complex
Resource: http://bioplex.hms.harvard.edu/

Genes (20):
- DHX8 (DEAH-box helicase 8)
- DVL3 (dishevelled segment polarity protein 3)
- ELAVL2 (ELAV like RNA binding protein 2)
- KIAA1143 (KIAA1143)
- LRRC46 (leucine rich repeat containing 46)
- LZTS2 (leucine zipper tumor suppressor 2)
- PPIE (peptidylprolyl isomerase E)
- PRPF19 (pre-mRNA processing factor 19)
- RALYL (RALY RNA binding protein like)
- SNIP1 (Smad nuclear interacting protein 1)
- SNRNP40 (small nuclear ribonucleoprotein U5 subunit 40)
- SNRPA1 (small nuclear ribonucleoprotein polypeptide A')
- SNRPE (small nuclear ribonucleoprotein polypeptide E)
- SNRPG (small nuclear ribonucleoprotein polypeptide G)
- SNRPN (small nuclear ribonucleoprotein polypeptide N)
- SYF2 (SYF2 pre-mRNA splicing factor)
- TSSC4 (tumor suppressing subtransferable candidate 4)
- USB1 (U6 snRNA biogenesis phosphodiesterase 1)
- WDR83 (WD repeat domain 83)
- YJU2 (YJU2 splicing factor homolog)
